Relations of Homo sapiens GPHA2 in MSigDB transcription factor motif sets, through Pathway Commons

GPHA2 has its expression controlled by GATA4; MAZ; NR3C1; TCF3.